Gene list: GOBP_ADAPTIVE_IMMUNE_RESPONSE_BASED_ON_SOMATIC_RECOMBINATION_OF_IMMUNE_RECEPTORS_BUILT_FROM_IMMUNOGLOBULIN_SUPERFAMILY_DOMAINS
Species: Homo sapiens
Database: MSigDB 2026.2.Hs, GO biological process
Description: adaptive immune response based on somatic recombination of immune receptors built from immunoglobulin superfamily domains
Exact source: GO:0002460

Members (358):
TP53BP1, IGHV1-69, LILRB1, IGHV3-74, CD1E, MYO1G, IL6ST, STAT4, CCL19, TNFSF4, NLRP3, IGHV3-23, RORC, BTN3A3, IGHV4-28, CR1L, RC3H1, USP5, CD8A, KMT5C, ZP3, KMT5B, STXBP2, CD46, FCGR3A,
TMEM98, BRD2, C3, CD55, EPHB2, ARID5A, IGHV3-38, HLA-H, NFKBIZ, MAD2L2, CTSC, IGHV1-45, AZGP1, IL12RB1, PSMA7, TNFSF18, RORA, BTK, IGHV3-11, LGALS9, IGHV7-4-1, CD1B, PSMA4, IL17C, MTOR,
PSMB2, GNL1, IGHV1-18, LEF1, IL12RB2, IGHV3-16, TRPM4, IL1R1, IGHV3-13, IGHG1, PRKCZ, IGHV3-43, ZC3H12A, CD69, IL17B, OPA1, IGHA2, RC3H2, RAET1E, IL2, IGHG3, MICA, JAK3, JAG1, BRD4,
SLC11A1, IL23R, IL6R, PMS2, CD274, CEACAM1, SLAMF1, ENTPD7, SUSD4, IL33R, C4BPB, PSMA2, RNF8, CRACR2A, FCGR1BP, IGHV3-15, PARP3, LY9, CD27, MSH2, HLA-DRB3, PSMB4, CR2, IFNA2, IGHV4-59,
NLRP10, PSMA1, IL33, PHB1, AGER, FCER1G, CD1A, SNAP23, IGLC2, SHLD1, BTLA, FCRLB, IGHV3-72, IGHV2-70D, IGHV3-53, PCYT1A, LIG4, BTN3A2, SPN, IGLC3, TLR8, IL17RC, PSMA5, IGHV3-49, PSG9,
IL17A, FCMR, TNFRSF14, SEMA4A, TNFSF13, IGHV1-3, IGHV3-20, CLEC7A, ASCL2, RIF1, CD4, IL18, C1QA, IL18R1, C5, FCGR1A, IGHA1, BACH2, IGHV3-64, CCR6, IGHV3-21, CD80, IGHV6-1, CD81, FCGR2C,
PLA2G4A, FCGR2A, IGHV7-81, IL6, HLA-F, CD1D, IGLC1, TBX21, B2M, PAXIP1, IGHV5-10-1, TGFB1, PDCD1, STAT5A, IGHV4-31, IL4I1, HLA-E, IGHV1-69D, PTPRC, VAMP8, C1QB, SLAMF6, IL40, IL27, ULBP2,
FADD, HLA-DRB1, TNFRSF1B, HLA-B, HLA-A, IGHE, IL17RE, IL2RG, SUPT6H, FZD5, HLA-G, C1S, HFE, IGLL1, RFTN1, HLA-DRA, FOXJ1, CD226, IL21R, LILRB4, BCL6, IGHV3-66, CD40LG, SHLD3, KLHL6,
HLA-C, BATF, EMP2, C1QC, HSPD1, LOXL3, NECTIN2, RIPK3, CD19, ZBTB1, STX7, IL27RA, IL4, C4BPA, KLHL22, JUNB, XCL1, PVR, IGLL5, IGHV3-30, SLC22A13, FUT7, LGALS1, IGHV4-39, IGHG4,
RSAD2, SHLD2, IL18BP, PRF1, CLEC6A, IL12A, CLCF1, CYRIB, C4A, LAG3, PSMA3, PSMB3, YWHAG, IL21, FCER2, PSMB8, HMCES, FCGR3B, MLH1, TREM2, IGHV3-33, IGHV3-73, PRDM16, IL9R, IL1B,
CD1C, FBXO38, CD70, IL25, IGHD, IGHG2, C1R, IGHV2-5, IGHV5-51, CD74, STX11, CTSH, TLR4, RAET1L, SOCS5, PSMB1, IGLC6, MR1, TRAF6, IL17F, STAT3, SCART1, IL23A, ADAM17, PRKCQ,
WAS, NBN, EP300, IGHV3-64D, IL17RB, SOCS3, SLA2, IFNB1, CD40, ANXA1, HAVCR2, IGHV3-35, MALT1, TFRC, CXCL13, EBI3, PSMB9, FCGR2B, IGLC7, MSH6, IL18RAP, TRAF3IP2, IGHV3-7, IRF4, IL2RB,
EXOSC3, GATA3, ZBTB46, TRAF2, FCER1A, NCKAP1L, IGHV1-69-2, MIR21, AHR, NFKBID, IGKC, NMU, AIRE, IGHV4-4, HMGB1, MAP3K7, FOXP3, UFL1, JAK1, CCR2, IGHV1-58, IGHV4-34, SANBR, PSMB10, CLC,
ARG1, IGHV1-24, CARD9, IL10, ZBTB16, SMAD7, SECTM1, KLRC1, PRKAA1, TNFAIP3, IGHV4-61, CSF2RB, RAET1G, MAPK3, C2, ULBP3, IL12B, KLRD1, EXOSC6, CR1, IGHV2-70, SLC15A4, NOTCH1, DENND1B, IGHV3-48,
ULBP1, IL17RA, IGHV2-26, CD7, RNF168, PSMA6, MEF2C, IGHV8-51-1
